# GOBP_OLIGOSACCHARIDE_CATABOLIC_PROCESS

Organism: Homo sapiens
Source: MSigDB 2026.2.Hs, GO biological process

oligosaccharide catabolic process

Members (14):
- LCT (lactase)
- MAN2C1 (mannosidase alpha class 2C member 1)
- SI (sucrase-isomaltase)
- NEU4 (neuraminidase 4)
- NEU3 (neuraminidase 3)
- CTBS (chitobiase)
- MAN2B2 (mannosidase alpha class 2B member 2)
- NEU2 (neuraminidase 2)
- GBA3 (glucosylceramidase beta 3 (gene/pseudogene))
- NEU1 (neuraminidase 1)
- TREH (trehalase)
- MGAM2 (maltase-glucoamylase 2 (putative))
- MGAM (maltase-glucoamylase)
- MANBA (mannosidase beta)

Exact source: GO:0009313
